# Li-Takada-Miyake syndrome

Organism: Xenopus tropicalis
Source: Alliance of Genome Resources disease annotations
Evidence codes: IEA electronic annotation

An autosomal recessive intellectual developmental disorder characterized by prenatal-onset growth impairment, developmental delay, mild intellectual disability, speech impairment, progressive and disproportionate microcephaly or small head, facial asymmetry, congenital heart anomaly, and brain structure abnormalities that has material basis in homozygous mutation in the GON4L gene on chromosome 1q22.

Associated genes (1):
- gon4l (gon-4-like): implicated via orthology, IEA based on GON4L (Hsa)

Identifier: DOID:0070801
Synonyms: GON4L-related disorder; LTMS
Parent terms: is a autosomal recessive intellectual developmental disorder; is a microcephaly; is a congenital heart disease; is a language disorder
